regulation of heart rate by cardiac conduction
Gallus gallus, Gene Ontology annotations

A cardiac conduction process that modulates the frequency or rate of heart contraction.

Identifier: GO:0086091
Parent terms: is a regulation of heart rate; is a cardiac conduction
Aspect: biological process
Evidence codes: IBA biological aspect of ancestor; IEA electronic annotation

Genes annotated directly (3):
- KCNE2 (potassium voltage-gated channel subfamily E regulatory subunit 2): involved in, IBA; IEA
- KCNE1 (potassium voltage-gated channel subfamily E regulatory subunit 1): involved in, IBA; IEA
- KCNE5 (potassium voltage-gated channel subfamily E regulatory subunit 5): involved in, IBA; IEA

Genes annotated directly: involved in, IEA (19):
AKAP9, KCNJ5, CTNNA3, CACNB2, ANK2, CACNA1C, CAV1, HCN4, CACNA1D, KCNQ1, SRC, DSG2, DSP, A0A8V1A1B4, KCNJ2, SCN4B, JUP, CACNA2D1, PKP2

Genes annotated directly: involved in, IBA (4):
KCNE3, KCNE4, KCNH2, KCNH6
